negative thymic T cell selection
Bos taurus, Gene Ontology annotations

The process of elimination of immature T cells in the thymus which react strongly with self-antigens.

Identifier: GO:0045060
Synonyms: negative thymic T lymphocyte selection; negative thymic T-cell selection; negative thymic T-lymphocyte selection
Parent terms: is a negative T cell selection; is a thymic T cell selection
Aspect: biological process
Evidence codes: IBA biological aspect of ancestor; IEA electronic annotation

Genes annotated directly (3):
- GLI3 (GLI family zinc finger 3): involved in, IEA
- SHH (sonic hedgehog signaling molecule): involved in, IEA
- AIRE (autoimmune regulator): involved in, IBA
